translation elongation factor activity
Sus scrofa, Gene Ontology annotations

Functions in chain elongation during polypeptide synthesis at the ribosome.

Identifier: GO:0003746
Parent terms: is a translation factor activity
Aspect: molecular function
Evidence codes: IBA biological aspect of ancestor; IEA electronic annotation

Genes annotated directly (3):
- EEF2 (eukaryotic translation elongation factor 2): enables, IBA; IEA
- EEFSEC (eukaryotic elongation factor, selenocysteine-tRNA specific): enables, IBA; IEA
- GTPBP1 (GTP binding protein 1): enables, IBA

Genes annotated directly: enables, IEA; IBA (6):
- TUFM (Tu translation elongation factor, mitochondrial)
- EIF5A (eukaryotic translation initiation factor 5A)
- EEF1A1 (eukaryotic translation elongation factor 1 alpha 1)
- TSFM (Ts translation elongation factor, mitochondrial)
- LOC100514912 (elongation factor 1-alpha, oocyte form-like)
- LOC100620900 (elongation factor 1-alpha, somatic form-like)

Genes annotated directly: enables, IEA (7):
EEF1D, A0A287B6Z9, EEF1G, GFM1, EEF1A2, EEF1B2, EIF5A2
